Compound: GSK1379745A
Species: Homo sapiens
Database: Probes & Drugs

Targets (24):
- TAOK1 (TAO kinase 1): inhibitor; biochemical pActivity 5.85
- PIM1 (Pim-1 proto-oncogene, serine/threonine kinase): inhibitor; biochemical pActivity 5.9
- AKT1 (AKT serine/threonine kinase 1): inhibitor; biochemical pActivity 5.75
- CSNK1A1 (casein kinase 1 alpha 1): inhibitor; biochemical pActivity 5.9
- MAPK10 (mitogen-activated protein kinase 10): inhibitor; biochemical pActivity 5.81
- CSNK1D (casein kinase 1 delta): inhibitor; biochemical pActivity 5.68
- ACVR2B (activin A receptor type 2B): inhibitor; biochemical pActivity 5.98
- CHEK1 (checkpoint kinase 1): inhibitor; biochemical pActivity 5.68
- MDN1 (midasin AAA ATPase 1): inhibitor; biochemical pActivity 5.87
- PYGL (glycogen phosphorylase L): inhibitor; biochemical pActivity 5.78
- CSNK1G1 (casein kinase 1 gamma 1): inhibitor; biochemical pActivity 5.8
- RIOK2 (RIO kinase 2): inhibitor; biochemical pActivity 5.89
- SYK (spleen associated tyrosine kinase): inhibitor; biochemical pActivity 5.75
- CDK6 (cyclin dependent kinase 6): inhibitor; biochemical pActivity 5.77
- NQO1 (NAD(P)H quinone dehydrogenase 1): inhibitor; biochemical pActivity 5.9
- AKT2 (AKT serine/threonine kinase 2): inhibitor; biochemical pActivity 5.94
- MAP2K1 (mitogen-activated protein kinase kinase 1): inhibitor; biochemical pActivity 5.81
- STRADA (STE20 related adaptor alpha): inhibitor; biochemical pActivity 5.66
- ABCD3 (ATP binding cassette subfamily D member 3): inhibitor; biochemical pActivity 5.82
- ILK (integrin linked kinase): inhibitor; biochemical pActivity 5.96
- BMPR1B (bone morphogenetic protein receptor type 1B): inhibitor; biochemical pActivity 6.5
- RAB14 (RAB14, member RAS oncogene family): inhibitor; biochemical pActivity 5.77
- MAPK11 (mitogen-activated protein kinase 11): inhibitor; biochemical pActivity 5.72
- TESK1 (testis associated actin remodelling kinase 1): inhibitor; biochemical pActivity 6.29
